Organism: Caenorhabditis elegans
Source: WormEnrichr library GO Cellular Component 2018
Set type: genes annotated to a Gene Ontology cellular component

Genes (91):
rps-8, rpl-5, eif-2D, rpl-37.2, rps-13, znf-622, rpl-32, rpl-35, rpl-11.1, rps-7, rps-26, rplp-0, rps-3, rps-28, rpl-6, rps-23, rpl-10a, iglr-2, daf-31, rpl-21, rpl-19, abcf-3, rps-19, gldi-11, rpl-7,
rpl-4, Y17G9B.4, C11D2.7, rpl-17, rps-15A, rpl-24, rpl-23, rpl-3, rpl-28, rpl-13, rps-5, eif-2A, rps-15, rps-2, rpl-10L, rpl-27, rpl-9, rpsa-1, rpl-39, Y38E10A.8, rpl-7A, rps-12, rpl-23A.1, rpl-38, rpl-34,
mrps-5, Y48A6B.3, rpl-11.2, rpl-15, rps-14, gcn-1, rpl-30, rps-16, rpl-22, rpl-23A.2, rpl-36, rps-21, rpl-26, rps-20, rpl-36A, rpl-27A, rplp-1, rpl-18, mrps-18.C, adr-1, rpl-13A, rpl-31, rpl-18A, rsl-24D1, zyg-1,
gcn-2, mrpl-1, rps-10, rps-11, rpl-29, rps-29, rps-4, rpl-37.1, rack-1, rps-9, rpl-14, rpl-35A, rpl-8, snu-13, rps-27, rpl-12

Gene set: cytosolic ribosome (GO:0022626)
